# VLDLR-AS1 (VLDLR antisense RNA 1)

Organism: Homo sapiens
Source: LncTarD

Positively regulated targets (1):
- ABCG2 (ATP binding cassette subfamily G member 2 (JR blood group)): Hepatocellular carcinoma, cell viability(+);cell cycle(+); PMID 24874432
